# abnormal carbon dioxide production

Organism: Mus musculus (genes given as human orthologs)
Source: Harmonizome dataset MPO Gene-Phenotype Associations
Set type: phenotype
Association: gene-phenotype associations from phenotyping studies of knockout mice
Measurement: association by various assays depending on phenotype

deviation from the normal rate at which carbon dioxide leaves the blood and enters the alveolar gas (Mammalian Phenotype Ontology, MP_0008962)

Genes (61):
- ACER1 (alkaline ceramidase 1)
- ADIPOQ (adiponectin, C1Q and collagen domain containing)
- AGPAT2 (1-acylglycerol-3-phosphate O-acyltransferase 2)
- AKAP9 (A-kinase anchoring protein 9)
- AKT1 (AKT serine/threonine kinase 1)
- BAZ1B (bromodomain adjacent to zinc finger domain 1B)
- BSCL2 (BSCL2 lipid droplet biogenesis associated, seipin)
- C1QBP (complement C1q binding protein)
- CBX1 (chromobox 1)
- CDH23 (cadherin related 23)
- CEACAM1 (CEA cell adhesion molecule 1)
- CGAS (cyclic GMP-AMP synthase)
- CHD7 (chromodomain helicase DNA binding protein 7)
- CISD2 (CDGSH iron sulfur domain 2)
- CSPG4 (chondroitin sulfate proteoglycan 4)
- DBN1 (drebrin 1)
- DLG2 (discs large MAGUK scaffold protein 2)
- DLG4 (discs large MAGUK scaffold protein 4)
- DNASE1L2 (deoxyribonuclease 1 like 2)
- FBXO11 (F-box protein 11)
- FGL1 (fibrinogen like 1)
- FOXA2 (forkhead box A2)
- FOXO1 (forkhead box O1)
- FTO (FTO alpha-ketoglutarate dependent dioxygenase)
- GNAS (GNAS complex locus)
- GPR50 (G protein-coupled receptor 50)
- GRIN2D (glutamate ionotropic receptor NMDA type subunit 2D)
- HBA1 (hemoglobin subunit alpha 1)
- HIF1AN (hypoxia inducible factor 1 subunit alpha inhibitor)
- HINT1 (histidine triad nucleotide binding protein 1)
- INS (insulin)
- KDM8 (lysine demethylase 8 (putative))
- KMT5B (lysine methyltransferase 5B)
- LEPR (leptin receptor)
- LEPROT (leptin receptor overlapping transcript)
- MARK4 (microtubule affinity regulating kinase 4)
- MINDY1 (MINDY lysine 48 deubiquitinase 1)
- MYO6 (myosin VI)
- MYO7A (myosin VIIA)
- MYSM1 (Myb like, SWIRM and MPN domains 1)
- NCOA3 (nuclear receptor coactivator 3)
- NCOR2 (nuclear receptor corepressor 2)
- NOS1 (nitric oxide synthase 1)
- NR2C2 (nuclear receptor subfamily 2 group C member 2)
- NSUN2 (NOP2/Sun RNA methyltransferase 2)
- OMA1 (OMA1 zinc metallopeptidase)
- PEDS1 (plasmanylethanolamine desaturase 1)
- PRPSAP2 (phosphoribosyl pyrophosphate synthetase associated protein 2)
- RAD18 (RAD18 E3 ubiquitin protein ligase)
- RETREG3 (reticulophagy regulator family member 3)
- SAMD4A (sterile alpha motif domain containing 4A)
- SFRP2 (secreted frizzled related protein 2)
- SIRT3 (sirtuin 3)
- SLC13A5 (solute carrier family 13 member 5)
- SLC16A1 (solute carrier family 16 member 1)
- SLC25A21 (solute carrier family 25 member 21)
- SPNS1 (SPNS lysolipid transporter 1, lysophospholipid)
- USH1C (USH1 protein network component harmonin)
- WDR47 (WD repeat domain 47)
- YDJC (YdjC chitooligosaccharide deacetylase homolog)
- ZC3HC1 (zinc finger C3HC-type containing 1)

Link: http://www.informatics.jax.org/searches/Phat.cgi?id=MP:0008962
